phase
Homo sapiens, Harmonizome dataset GeneRIF Biological Term Annotations

Set type: biological term
Association: gene-biological term associations from literature-supported statements describing functions of genes
Measurement: association by literature curation

Genes (890):
ABCB1, ABCC10, ABCC2, ABCC4, ABCG1, ABCG2, ABL1, ACAN, ACTR2, ACTR3, ACVRL1, ADA, ADAM17, ADAMTS16, ADAMTS4, ADIPOQ, AFF2, AFP, AGR2, AHCY, AICDA, AKR1B1, AKT1, ALB, ALCAM,
ALG2, ALMS1, AMD1, AMH, AMHR2, ANAPC11, ANAPC2, APCS, APEX1, APOA1, APOA5, APOB, APOD, APOE, APOH, APOM, APP, AQP2, AR, AREG, ARF6, ARHGAP35, ARL6IP1, ASGR1, ASXL1,
ATM, ATP2B4, ATP6V0A2, ATR, AURKA, AURKB, AVP, AZGP1, B2M, BAD, BAG3, BANF1, BARD1, BAX, BCL2, BCL6, BCR, BDKRB2, BDNF, BGLAP, BID, BIRC5, BIRC6, BIRC7, BLM,
BMI1, BORA, BRAF, BRCA1, BRCA2, BRD2, BRD4, BRIP1, BSG, BTG2, BTRC, BUB1B, C3, CADM1, CALM1, CAMP, CAPRIN1, CAPRIN2, CASP2, CASP3, CASP8AP2, CAT, CAV1, CBL, CBX1,
CBX3, CCK, CCL13, CCL19, CCL2, CCL23, CCL26, CCL5, CCN1, CCN2, CCNA1, CCNA2, CCNB1, CCND1, CCND3, CCNE1, CD14, CD160, CD163, CD209, CD274, CD320, CD34, CD38, CD3E,
CD4, CD40, CD40LG, CD70, CD8A, CD9, CDAN1, CDC20, CDC25A, CDC25B, CDC25C, CDC45, CDC6, CDC7, CDCA5, CDH1, CDH2, CDK1, CDK2, CDK2AP2, CDK4, CDK6, CDK7, CDK9, CDKAL1,
CDKL3, CDKN1A, CDKN1B, CDKN1C, CDKN2A, CDT1, CEACAM1, CEBPD, CELF2, CENPA, CENPN, CEP55, CFH, CFL1, CGGBP1, CHEK1, CHEK2, CHFR, CHGA, CHGB, CHI3L1, CHRM2, CHTOP, CINP, CIP2A,
CISH, CKM, CLDN2, CLOCK, CLTA, CLU, CNR1, CNR2, COL18A1, CORIN, CP, CPB2, CRH, CRKL, CRLF3, CRP, CRY1, CRYAA, CSF3, CSK, CSNK1D, CSNK1E, CSNK2A1, CST3, CSTF2,
CTCFL, CTNNB1, CUL1, CUL4A, CUL4B, CUX1, CX3CR1, CXCL10, CXCL12, CXCL13, CXCL8, CXCR1, CXCR2, CXCR4, CYBB, CYP19A1, CYP1A1, CYP1B1, CYP26A1, CYP2D6, CYP3A5, CYP3A7, DAXX, DCAF1, DCC,
DCLRE1C, DCN, DDB1, DDX3X, DDX4, DEFA1, DEFB1, DEFB4A, DESI2, DFFA, DFFB, DGUOK, DIRAS3, DIXDC1, DKK1, DLL4, DNASE1, DNMT3A, DTL, E2F1, E2F6, EBAG9, EBF3, ECRG4, ECT2,
EDN1, EDNRA, EDNRB, EFEMP1, EFEMP2, EGFR, EGR1, EIF3A, EIF3E, EMP1, ENG, EPO, ERBB2, ERBIN, ERCC1, ERCC2, ERCC5, ESCO2, ESPL1, ESR1, ESR2, F13A1, F2, F2R, F2RL1,
F2RL2, F3, F5, F8, FAM110B, FAM110C, FANCA, FANCC, FANCD2, FANCG, FANCI, FANK1, FAS, FBLN5, FBXO31, FBXO32, FBXO5, FBXO6, FCGR1A, FCGR2A, FCGR3B, FEN1, FGF1, FGF2, FGG,
FGL1, FIP1L1, FLT1, FLT4, FMR1, FOS, FOXM1, FOXO3, FOXP3, FPR1, FPR3, FRA16D, FRA1H, FRA2G, FTO, FZR1, GADD45GIP1, GATA1, GATA3, GCG, GCK, GDAP1, GDF15, GDNF, GFAP,
GHRL, GHSR, GJA1, GJB5, GLRX, GLS, GMNN, GNRH1, GOLPH3, GOT1, GPER1, GPT, GPX1, GPX2, GRIN2A, GRK2, GRM3, GRN, GSK3B, GSTM1, GSTP1, GSTT1, GTF2H2, GZMB, H1-7,
H2AX, HAMP, HCFC1, HDAC1, HDAC6, HEPACAM, HIC1, HIF1A, HINFP, HIPK2, HLA-DRB1, HLA-G, HMGA2, HMGB1, HMOX1, HNRNPC, HOXA10, HOXA11, HOXA9, HP, HPN, HRAS, HSD11B2, HSD17B2, HSF1,
HSF2, HSPA8, HSPB1, HTR1A, HYAL1, IAPP, ICAM1, ID1, ID4, IFNA1, IFNB1, IFNG, IFNL3, IGF1, IGF1R, IGF2, IGF2BP2, IGHM, IHH, IKBKG, IKZF1, IKZF3, IL10, IL13, IL15,
IL17A, IL18, IL18BP, IL18R1, IL1B, IL1R1, IL1RAP, IL1RN, IL2, IL21, IL22, IL23A, IL27, IL33, IL4, IL4R, IL5, IL6, IL6ST, IL7R, ILF3, ILK, ING2, INHA, INHBA,
INHBB, INS, INSR, IQGAP1, IRAK4, IRF6, IRS1, ITGA1, ITGA4, ITGAV, ITGB1, ITGB2, ITGB3, ITGB4, JAG1, JAK2, JTB, JUN, JUNB, KAT5, KAT7, KAT8, KCNE1, KCNH2, KCNN2,
KCNQ1, KDR, KEAP1, KIF11, KIF23, KIR2DL4, KIT, KITLG, KL, KLF4, KLF9, KLK3, KLLN, KMT2A, KMT5A, KRAS, KRT13, LBP, LEP, LEPQTL1, LGALS9, LGALSL, LHCGR, LIF, LIFR,
LIG4, LIN9, LNX1, LSM14A, LTF, LYN, LZTS2, MACROH2A1, MAD2L1, MAD2L2, MALAT1, MAP2K1, MAP2K2, MAPK1, MAPK14, MAPK3, MAPK8, MAPT, MASP1, MATK, MBD3, MBP, MCL1, MCM2, MCM3AP,
MCM7, MCM8, MCMBP, MDM2, MECOM, MELK, METAP1, MFGE8, MFN2, MFSD12, MGAT5, MGMT, MGP, MIA, MIA2, MICA, MIF, MIR129-2, MIR145, MIR150, MIR155, MIR15A, MIR16-1, MIR195, MIR27A,
MIR29A, MIR34A, MIR383, MIR490, MITD1, MKI67, MLH1, MLLT3, MMP1, MMP2, MMP26, MMP7, MMP9, MOG, MPO, MTA1, MTHFR, MTOR, MTRFR, MUC1, MUC16, MUC5B, MYB, MYBL2, MYC,
MYH2, MYH4, NAMPT, NAT1, NAT10, NAT2, NBN, NCAM1, NCAPD3, NDEL1, NDUFS1, NEK1, NEK2, NEK6, NEWENTRY, NFE2L2, NFKB1, NFKBIA, NGFR, NOS2, NOS3, NOSIP, NOTCH1, NOX1, NPAT,
NPC2, NPM1, NPPB, NPW, NR1H2, NR1H3, NR1I2, NR4A1, NRAS, NRG1, NRP2, NTN1, NUTM1, ODC1, OGT, OIP5, ORAI1, ORC1, ORM1, ORM2, OSM, OSMR, P2RY1, P2RY12, PAEP,
PARP1, PAX5, PAX6, PCLAF, PCNA, PCSK9, PDCD1, PDCD2L, PDCD6, PDGFA, PDGFRA, PDGFRB, PECAM1, PEG10, PER1, PER2, PER3, PFKFB3, PGF, PGR, PGRMC2, PHB1, PHGDH, PI3, PIK3CA,
PIK3CB, PIK3CD, PIK3CG, PIKFYVE, PIM1, PIN1, PINX1, PKMYT1, PLA2G2A, PLA2G6, PLAT, PLCB1, PLCD1, PLK1, PLK3, PML, POLA1, POLD1, POLD3, POLE, POLH, POLL, PON1, POU2F1, PPARA,
PPARD, PPIA, PPP1R1B, PPP2R1A, PPP2R2A, PRDM1, PRDX3, PRDX4, PRF1, PRKAB1, PRKCD, PRKDC, PRKG2, PRL, PRMT1, PRNP, PROM1, PROZ, PSEN1, PTEN, PTGS2, PTK2, PTK2B, PTOV1, PTP4A1,
PTP4A2, PTPN11, PTPN22, PTPRO, PTX3, PXN, RAC1, RACGAP1, RAD17, RAD18, RAD51, RAD51B, RAD51C, RAD9A, RAG1, RAN, RANBP3, RASD1, RASGRF1, RASSF1, RB1, RBBP8, RECQL4, RECQL5, RELA,
RETN, REV3L, RFC1, RFPL1, RHOA, RHOBTB3, RICTOR, RIPK1, RIT1, RMRP, RNASE3, RNF123, RNF7, ROMO1, RPA1, RPE65, RPIA, RPL26, RPL29, RPN2, RPS3, RRM1, RRM2, RUMY1, RUNX1,
RUNX1T1, RUNX2, RXFP1, RYR3, S100A8, S100A9, S100B, SAA1, SAA2, SAMHD1, SBDS, SCD, SCGB2A2, SCN5A, SDC1, SELE, SELENOH, SELENOP, SERPINA1, SERPINE1, SERPINE2, SFTPD, SGO1, SHH, SIRT1,
SIRT6, SKP2, SLBP, SLC16A1, SLC2A1, SLC2A4, SLCO1B3, SMAD7, SMARCA4, SMARCE1, SNAPC2, SNCA, SOCS3, SOD1, SOD2, SORL1, SOX2, SP1, SP100, SPARC, SPHK1, SPP1, SPRN, SRD5A2, SRGAP2,
SRRT, ST6GAL1, STAR, STAT1, STAT3, STIM1, STK11, STMN1, STRA13, STUB1, SULT1A1, SUZ12, SV2C, TACR1, TACR2, TACR3, TBX2, TBX21, TBX3, TCEA2, TCP10L, TDG, TEF, TERF1, TERT,
TFF1, TFPI, TGFB1, TGM2, TGM3, THBS1, THPO, TICRR, TIE1, TIMD4, TIMELESS, TIMP2, TIMP3, TIMP4, TIPIN, TK1, TK2, TLCD3A, TLR2, TLR4, TM4SF5, TMPRSS11A, TNF, TNFSF10, TNFSF11,
TNFSF13B, TNFSF4, TNKS, TNNI3, TNXB, TOP2A, TOPBP1, TOR1A, TOR1B, TP53, TP53AIP1, TP53BP1, TP63, TPH2, TPO, TPP1, TPX2, TRAF1, TRAF2, TRIM22, TRIM5, TRIM63, TRO, TRPC1, TRPC6,
TSC1, TSC2, TTK, TXN, TXNL1, UBD, UBE2C, UBE2L3, UCMA, UCN, UGT1A1, UGT2B7, UHRF1, UHRF2, UIMC1, UNG, USP1, USP16, VCAM1, VCAN, VEGFA, VIM, VNN2, VRK1, VTN,
VWF, WASHC2C, WDHD1, WNT4, WRN, XIAP, XPA, XPC, XRCC1, XRCC2, XRCC4, XRCC5, YES1, ZNF536, ZPR1
